Organism: Mus musculus
Source: miEAA, miRPathDB GO Biological process mature

microRNAs (2):
- mmu-miR-142a-5p
- mmu-miR-186-5p

microRNA set: actin filament bundle assembly
